Oxytocin receptor mediated signaling pathway
Homo sapiens, Harmonizome dataset PANTHER Pathways

Link: http://www.pantherdb.org/pathway/pathDetail.do?clsAccession=P04391
Set type: pathway
Association: protein-pathway associations from curated pathways
Measurement: association by literature curation

Genes (31):
GNA11 GNA14 GNAQ OXTR PLCB1 PLCB2 PLCB3 PLCB4 PLCD1 PLCD4 PLCE1 PLCG1 PLCG2 PLCZ1 PRKCA PRKCB PRKCD PRKCE PRKCG PRKCH PRKCI PRKCQ PRKCZ SNAP23 SNAP25
SNAP29 STX3 VAMP1 VAMP2 VAMP3 VAMP8
